GO term: sucrose catabolic process
Species: Candida tropicalis MYA-3404
Database: Gene Ontology annotations
Description: The chemical reactions and pathways resulting in the breakdown of sucrose, the disaccharide fructofuranosyl-glucopyranoside.
Identifier: GO:0005987
Synonyms: sucrose breakdown; sucrose catabolism; sucrose degradation
Parent terms: is a sucrose metabolic process; is a disaccharide catabolic process
Aspect: biological process
Evidence codes: IEA electronic annotation

Genes annotated directly (1):
- MAL2 (oligo-1,6-glucosidase IMA1): acts upstream of or within, IEA
